Organism: Homo sapiens
Source: KEA3, Cheng.PPI library
Content: binding partners compiled by Cheng and colleagues

Interacting proteins (5):
LASP1 MYLK NEDD4 PLCB3 PTS

Kinase: PRKG2 (protein kinase cGMP-dependent 2)
